Disease: nonsyndromic congenital nail disorder 8
Species: Rattus norvegicus
Database: Rat Genome Database disease ontology annotations
Description: A nonsyndromic congenital nail disorder that is characterized by dystrophy of the toenails only.
Identifier: DOID:0080086
Synonyms: isolated toenail dystrophy; NDNC8
Parent terms: is a autosomal dominant disease; is a nonsyndromic congenital nail disorder
Evidence codes: ISO sequence orthology

Genes annotated directly (1):
- Col7a1 (collagen type VII alpha 1 chain): ISO from CTD; ISO from OMIM; ISO from ClinVar PMID:10084325
